mmu-miR-6902-3p
Mus musculus, DIANA-TarBase v9

Targets supported by HITS-CLIP (4):
Myc, Tnpo3, Tbl1xr1, Gatad2a
